Organism: Homo sapiens
Source: Enrichr library GeDiPNet 2023
Set type: genes associated with a disease
Resource: http://gedipnet.bicnirrh.res.in/

Genes (11):
- LDLR (low density lipoprotein receptor)
- EPHX2 (epoxide hydrolase 2)
- CHRDL1 (chordin like 1)
- APOE (apolipoprotein E)
- APOA2 (apolipoprotein A2)
- ALDH18A1 (aldehyde dehydrogenase 18 family member A1)
- PPP1R17 (protein phosphatase 1 regulatory subunit 17)
- KERA (keratocan)
- GHR (growth hormone receptor)
- SLC29A3 (solute carrier family 29 member 3)
- APOB (apolipoprotein B)

Gene list: Arcus Senilis
